# neurotransmitter transport

Organism: Homo sapiens
Source: Harmonizome dataset GO Biological Process Annotations 2015
Set type: biological process

The directed movement of a neurotransmitter into, out of or within a cell, or between cells, by means of some agent such as a transporter or pore. Neurotransmitters are any chemical substance that is capable of transmitting (or inhibiting the transmission of) a nerve impulse from a neuron to another cell. (Gene Ontology, GO_0006836)

Genes (127):
ABAT, ALDH5A1, ATP1A2, BAIAP3, BRSK1, C2CD4A, C2CD4B, CACNA1A, CACNA1B, CHAT, CLN8, CPLX1, CPLX4, DNAJC5, DOC2A, DOC2B, DVL1, GABRA2, GABRQ, GAD1, GAD2, GLS, GLS2, GLUL, GRM4,
HRH3, HSPA8, ICA1, KCNJ10, LIN7A, LIN7B, LIN7C, MAOA, NRXN1, NRXN2, NRXN3, PARK7, PDZD11, PPFIA1, PPFIA2, PPFIA3, PPFIA4, PPT1, PRKN, RAB3A, RIMS1, RIMS2, RIMS3, RIMS4, RPH3A,
RPH3AL, SLC17A6, SLC17A7, SLC17A8, SLC18A1, SLC18A2, SLC18A3, SLC1A3, SLC22A1, SLC22A2, SLC22A3, SLC32A1, SLC38A1, SLC38A2, SLC5A7, SLC6A1, SLC6A11, SLC6A12, SLC6A13, SLC6A14, SLC6A15, SLC6A16, SLC6A17, SLC6A18, SLC6A19,
SLC6A2, SLC6A20, SLC6A3, SLC6A4, SLC6A5, SLC6A6, SLC6A7, SLC6A8, SLC6A9, SNAP25, SNAPIN, SNCA, SNPH, STX1A, STXBP1, SV2A, SV2B, SV2C, SYN1, SYN2, SYN3, SYNJ1, SYT1, SYT10, SYT11,
SYT12, SYT13, SYT14, SYT16, SYT17, SYT2, SYT3, SYT4, SYT5, SYT6, SYT7, SYT8, SYT9, SYTL1, SYTL2, SYTL3, SYTL4, SYTL5, TC2N, TSPOAP1, UNC13A, UNC13B, VAMP2, VAMP3, VAMP5,
WNT7A, XBP1

Link: http://amigo.geneontology.org/amigo/term/GO:0006836
